Cell type: Enteroendocrine cell, Intestinal crypt
Species: Mus musculus
Database: CellMarker 2.0
Cell Ontology: CL:0000164
Papers: Single-cell messenger RNA sequencing reveals rare intestinal cell types. Nature 2015 (PMID 26287467)
Tissue: Intestinal crypt
Condition: normal

Marker genes (141):
- Map1b (microtubule-associated protein 1B): single-cell sequencing (PMID 26287467)
- Guca2b (guanylate cyclase activator 2b): single-cell sequencing (PMID 26287467)
- Ets1 (Ets proto-oncogene 1, transcription factor): single-cell sequencing (PMID 26287467)
- Actb (actin, beta): single-cell sequencing (PMID 26287467)
- Khk (ketohexokinase): single-cell sequencing (PMID 26287467)
- Gm12070 (predicted gene 12070): single-cell sequencing (PMID 26287467)
- Elapor1 (endosome-lysosome associated apoptosis and autophagy regulator 1): reported as 5330417C22Rik; single-cell sequencing (PMID 26287467)
- Prxl2a (peroxiredoxin like 2A): reported as Fam213a; single-cell sequencing (PMID 26287467)
- Ly6e (lymphocyte antigen 6 family member E): single-cell sequencing (PMID 26287467)
- Fev (FEV transcription factor, ETS family member): single-cell sequencing (PMID 26287467)
- Itm2c (integral membrane protein 2C): single-cell sequencing (PMID 26287467)
- Ldha (lactate dehydrogenase A): single-cell sequencing (PMID 26287467)
- Dynap (dynactin associated protein): single-cell sequencing (PMID 26287467)
- Gspt1 (G1 to S phase transition 1): single-cell sequencing (PMID 26287467)
- 2200002D01Rik (RIKEN cDNA 2200002D01 gene): single-cell sequencing (PMID 26287467)
- Sstr1 (somatostatin receptor 1): single-cell sequencing (PMID 26287467)
- C2cd4b (C2 calcium-dependent domain containing 4B): single-cell sequencing (PMID 26287467)
- Clps (colipase, pancreatic): single-cell sequencing (PMID 26287467)
- Fabp2 (fatty acid binding protein 2, intestinal): single-cell sequencing (PMID 26287467)
- Alpi (alkaline phosphatase, intestinal): single-cell sequencing (PMID 26287467)
- Tpbg (trophoblast glycoprotein): single-cell sequencing (PMID 26287467)
- Tac1 (tachykinin 1): single-cell sequencing (PMID 26287467)
- Cacna1a (calcium channel, voltage-dependent, P/Q type, alpha 1A subunit): single-cell sequencing (PMID 26287467)
- Ptprn (protein tyrosine phosphatase receptor type N): single-cell sequencing (PMID 26287467)
- Hmgn3 (high mobility group nucleosomal binding domain 3): single-cell sequencing (PMID 26287467)
- Aldob (aldolase B, fructose-bisphosphate): single-cell sequencing (PMID 26287467)
- Tph1 (tryptophan hydroxylase 1): single-cell sequencing (PMID 26287467)
- Aplp1 (amyloid beta precursor like protein 1): single-cell sequencing (PMID 26287467)
- Gsta1 (glutathione S-transferase, alpha 1 (Ya)): single-cell sequencing (PMID 26287467)
- Cacna2d1 (calcium channel, voltage-dependent, alpha2/delta subunit 1): single-cell sequencing (PMID 26287467)
- Gpx4 (glutathione peroxidase 4): single-cell sequencing (PMID 26287467)
- Suox (sulfite oxidase): single-cell sequencing (PMID 26287467)
- Fbln2 (fibulin 2): single-cell sequencing (PMID 26287467)
- Apoa1 (apolipoprotein A-I): single-cell sequencing (PMID 26287467)
- Slc5a1 (solute carrier family 5 (sodium/glucose cotransporter), member 1): single-cell sequencing (PMID 26287467)
- Tceal9 (transcription elongation factor A like 9): reported as Wbp5; single-cell sequencing (PMID 26287467)
- Pla2g2f (phospholipase A2, group IIF): single-cell sequencing (PMID 26287467)
- Txn1 (thioredoxin 1): single-cell sequencing (PMID 26287467)
- Reg4 (regenerating islet-derived family, member 4): single-cell sequencing (PMID 26287467)
- Malat1 (metastasis associated lung adenocarcinoma transcript 1 (non-coding RNA)): single-cell sequencing (PMID 26287467)
- Gapdh (glyceraldehyde-3-phosphate dehydrogenase): single-cell sequencing (PMID 26287467)
- Fxyd3 (FXYD domain-containing ion transport regulator 3): single-cell sequencing (PMID 26287467)
- Ptprn2 (protein tyrosine phosphatase receptor type N polypeptide 2): single-cell sequencing (PMID 26287467)
- Cldn15 (claudin 15): single-cell sequencing (PMID 26287467)
- Actg1 (actin, gamma, cytoplasmic 1): single-cell sequencing (PMID 26287467)
- Cck (cholecystokinin): single-cell sequencing (PMID 26287467)
- Cyp4f14 (cytochrome P450, family 4, subfamily f, polypeptide 14): single-cell sequencing (PMID 26287467)
- Etnk1 (ethanolamine kinase 1): single-cell sequencing (PMID 26287467)
- Mt2 (metallothionein 2): single-cell sequencing (PMID 26287467)
- Neurog3 (neurogenin 3): single-cell sequencing (PMID 26287467)
- Gadd45g (growth arrest and DNA-damage-inducible 45 gamma): single-cell sequencing (PMID 26287467)
- Egr1 (early growth response 1): single-cell sequencing (PMID 26287467)
- Pappa2 (pappalysin 2): single-cell sequencing (PMID 26287467)
- Pkdcc (protein kinase domain containing, cytoplasmic): single-cell sequencing (PMID 26287467)
- Runx1t1 (RUNX1 translocation partner 1): single-cell sequencing (PMID 26287467)
- 2810025M15Rik (RIKEN cDNA 2810025M15 gene): single-cell sequencing (PMID 26287467)
- Fabp1 (fatty acid binding protein 1, liver): single-cell sequencing (PMID 26287467)
- Maged1 (MAGE family member D1): single-cell sequencing (PMID 26287467)
- Adh1 (alcohol dehydrogenase 1 (class I)): single-cell sequencing (PMID 26287467)
- Insm1 (insulinoma-associated 1): single-cell sequencing (PMID 26287467)
- Rasd1 (RAS, dexamethasone-induced 1): single-cell sequencing (PMID 26287467)
- Gna11 (guanine nucleotide binding protein, alpha 11): single-cell sequencing (PMID 26287467)
- Cyp2b10 (cytochrome P450, family 2, subfamily b, polypeptide 10): single-cell sequencing (PMID 26287467)
- Gstm3 (glutathione S-transferase, mu 3): single-cell sequencing (PMID 26287467)
- Vim (vimentin): single-cell sequencing (PMID 26287467)
- Rundc3a (RUN domain containing 3A): single-cell sequencing (PMID 26287467)
- Pigr (polymeric immunoglobulin receptor): single-cell sequencing (PMID 26287467)
- Scg3 (secretogranin III): single-cell sequencing (PMID 26287467)
- Rbms3 (RNA binding motif, single stranded interacting protein): single-cell sequencing (PMID 26287467)
- Rn45s (45S pre-ribosomal RNA): single-cell sequencing (PMID 26287467)
- Crip1 (cysteine-rich protein 1): single-cell sequencing (PMID 26287467)
- Apoc3 (apolipoprotein C-III): single-cell sequencing (PMID 26287467)
- Gfra3 (glial cell line derived neurotrophic factor family receptor alpha 3): single-cell sequencing (PMID 26287467)
- Fth1 (ferritin heavy polypeptide 1): single-cell sequencing (PMID 26287467)
- Chgb (chromogranin B): single-cell sequencing (PMID 26287467)
- Gpx1 (glutathione peroxidase 1): single-cell sequencing (PMID 26287467)
- Gng4 (guanine nucleotide binding protein (G protein), gamma 4): single-cell sequencing (PMID 26287467)
- Cyb5a (cytochrome b5 type A (microsomal)): reported as Cyb5; single-cell sequencing (PMID 26287467)
- Mt1 (metallothionein 1): single-cell sequencing (PMID 26287467)
- Hk2 (hexokinase 2): single-cell sequencing (PMID 26287467)
- Prap1 (proline-rich acidic protein 1): single-cell sequencing (PMID 26287467)
- Atp1a1 (ATPase, Na+/K+ transporting, alpha 1 polypeptide): single-cell sequencing (PMID 26287467)
- Ces2e (carboxylesterase 2E): single-cell sequencing (PMID 26287467)
- Ly6a (lymphocyte antigen 6 family member A): single-cell sequencing (PMID 26287467)
- Pcsk1 (proprotein convertase subtilisin/kexin type 1): single-cell sequencing (PMID 26287467)
- Cd63 (CD63 antigen): single-cell sequencing (PMID 26287467)
- Msx1 (msh homeobox 1): single-cell sequencing (PMID 26287467)
- Papss2 (3'-phosphoadenosine 5'-phosphosulfate synthase 2): single-cell sequencing (PMID 26287467)
- Dmbt1 (deleted in malignant brain tumors 1): single-cell sequencing (PMID 26287467)
- Hopx (HOP homeobox): single-cell sequencing (PMID 26287467)
- Chga (chromogranin A): single-cell sequencing (PMID 26287467)
- Foxa1 (forkhead box A1): single-cell sequencing (PMID 26287467)
- Ucn3 (urocortin 3): single-cell sequencing (PMID 26287467)
- Lypd8l (LY6/PLAUR domain containing 8 like): reported as 2210407C18Rik; single-cell sequencing (PMID 26287467)
- Lypd8 (LY6/PLAUR domain containing 8): single-cell sequencing (PMID 26287467)
- Aldh1a1 (aldehyde dehydrogenase family 1, subfamily A1): single-cell sequencing (PMID 26287467)
- Serpinb1a (serine (or cysteine) peptidase inhibitor, clade B, member 1a): single-cell sequencing (PMID 26287467)
- Reg1 (regenerating islet-derived 1): single-cell sequencing (PMID 26287467)
- Apoa4 (apolipoprotein A-IV): single-cell sequencing (PMID 26287467)
- Cpe (carboxypeptidase E): single-cell sequencing (PMID 26287467)
- Hdc (histidine decarboxylase): single-cell sequencing (PMID 26287467)
- Cyp2c29 (cytochrome P450, family 2, subfamily c, polypeptide 29): single-cell sequencing (PMID 26287467)
- Scn3a (sodium channel, voltage-gated, type III, alpha): single-cell sequencing (PMID 26287467)
- 44622: single-cell sequencing (PMID 26287467)
- Tkfc (triokinase, FMN cyclase): reported as Dak; single-cell sequencing (PMID 26287467)
- Pam (peptidylglycine alpha-amidating monooxygenase): single-cell sequencing (PMID 26287467)
- Nkx2-2 (NK2 homeobox 2): single-cell sequencing (PMID 26287467)
- Mttp (microsomal triglyceride transfer protein): single-cell sequencing (PMID 26287467)
- Dnajc12 (DnaJ heat shock protein family (Hsp40) member C12): single-cell sequencing (PMID 26287467)
- Cplx2 (complexin 2): single-cell sequencing (PMID 26287467)
- Nr4a1 (nuclear receptor subfamily 4, group A, member 1): single-cell sequencing (PMID 26287467)
- Pcsk1n (proprotein convertase subtilisin/kexin type 1 inhibitor): single-cell sequencing (PMID 26287467)
- Rnase4 (ribonuclease, RNase A family 4): single-cell sequencing (PMID 26287467)
- Celf3 (CUGBP, Elav-like family member 3): single-cell sequencing (PMID 26287467)
- Mtch1 (mitochondrial carrier 1): single-cell sequencing (PMID 26287467)
- Slc18a1 (solute carrier family 18 (vesicular monoamine), member 1): single-cell sequencing (PMID 26287467)
- Dbi (diazepam binding inhibitor): single-cell sequencing (PMID 26287467)
- Mgam (maltase-glucoamylase): single-cell sequencing (PMID 26287467)
- Neurod1 (neurogenic differentiation 1): single-cell sequencing (PMID 26287467)
- Gstm1 (glutathione S-transferase, mu 1): single-cell sequencing (PMID 26287467)
- Arc (activity regulated cytoskeletal-associated protein): single-cell sequencing (PMID 26287467)
- Atp6v1b2 (ATPase, H+ transporting, lysosomal V1 subunit B2): single-cell sequencing (PMID 26287467)
- Igfbp2 (insulin-like growth factor binding protein 2): single-cell sequencing (PMID 26287467)
- Lcorl (ligand dependent nuclear receptor corepressor-like): single-cell sequencing (PMID 26287467)
- Phip (pleckstrin homology domain interacting protein): single-cell sequencing (PMID 26287467)
- Btg2 (BTG anti-proliferation factor 2): single-cell sequencing (PMID 26287467)
- Olfm1 (olfactomedin 1): single-cell sequencing (PMID 26287467)
- Parp1 (poly (ADP-ribose) polymerase family, member 1): single-cell sequencing (PMID 26287467)
- Gsta4 (glutathione S-transferase, alpha 4): single-cell sequencing (PMID 26287467)
- Bex3 (brain expressed X-linked 3): reported as Ngfrap1; single-cell sequencing (PMID 26287467)
- Fos (Fos proto-oncogene, AP-1 transcription factor subunit): single-cell sequencing (PMID 26287467)
- Mdh2 (malate dehydrogenase 2, NAD (mitochondrial)): single-cell sequencing (PMID 26287467)
- Rfx6 (regulatory factor X, 6): single-cell sequencing (PMID 26287467)
- Neb (nebulin): single-cell sequencing (PMID 26287467)
- Cxxc5 (CXXC finger 5): single-cell sequencing (PMID 26287467)
- Tuba1a (tubulin, alpha 1A): single-cell sequencing (PMID 26287467)
- Cyp2c65 (cytochrome P450, family 2, subfamily c, polypeptide 65): single-cell sequencing (PMID 26287467)
- Mgll (monoglyceride lipase): single-cell sequencing (PMID 26287467)
- Trp53i11 (transformation related protein 53 inducible protein 11): single-cell sequencing (PMID 26287467)
- Hepacam2 (HEPACAM family member 2): single-cell sequencing (PMID 26287467)
- Nfasc (neurofascin): single-cell sequencing (PMID 26287467)
